# GO0042168 heme metabolic process

Organism: Rattus norvegicus
Source: miEAA, miRWalk GO mature

microRNAs (5):
- rno-miR-494-3p
- rno-let-7d-5p
- rno-let-7e
- rno-let-7e-5p
- rno-let-7a-5p
